# toxascariasis

Organism: Homo sapiens
Source: Rat Genome Database disease ontology annotations
Evidence codes: ISO sequence orthology

A parasitic helminthiasis infectious disease that involves parasitic infection of dogs, cats and foxes with Toxascaris leonina causing damage to the lining of the intestine. The symptoms include diarrhea, vomiting and loss of appetite.

Genes annotated directly (1):
- TSLP (thymic stromal lymphopoietin): ISO PMID:24327787

Identifier: DOID:3107
Synonyms: toxascariases
Parent terms: is a Ascaridida Infections
